short-chain fatty acid transmembrane transporter activity
Macaca mulatta, Gene Ontology annotations

Enables the transfer of short-chain fatty acids from one side of a membrane to the other. A short-chain fatty acid has an aliphatic tail containing fewer than 6 carbons.

Identifier: GO:0015636
Parent terms: is a fatty acid transmembrane transporter activity
Child terms with annotated genes: propionate transmembrane transporter activity (1)
Aspect: molecular function
Evidence codes: IEA electronic annotation

Genes annotated directly (2):
- SLC5A8 (solute carrier family 5 member 8): enables, IEA
- CD36 (CD36 molecule): enables, IEA
